Disease: Charcot-Marie-Tooth disease X-linked dominant 1
Species: Danio rerio
Database: Alliance of Genome Resources disease annotations
Description: A Charcot-Marie-Tooth disease X-linked that has material basis in hemizygous or heterozygous mutation in the GJB1 gene on chromosome Xq13.
Identifier: DOID:0110209
Synonyms: Charcot-Marie-Tooth Disease, X-Linked, 1; CHARCOT-MARIE-TOOTH-LIKE DISEASE; Charcot-Marie-Tooth Neuropathy, X-Linked, 1; Charcot-Marie-Tooth neuropathy X-linked dominant 1; Charcot-Marie-Tooth peroneal muscular atrophy, X-linked; CMT1X
Parent terms: is a Charcot-Marie-Tooth disease type X; is a X-linked dominant disease
Evidence codes: IEA electronic annotation

Associated genes (2):
- gjb1a (gap junction protein beta 1a): implicated via orthology, IEA based on GJB1 (Hsa), Gjb1 (Mmu)
- gjb1b (gap junction protein beta 1b): implicated via orthology, IEA based on GJB1 (Hsa), Gjb1 (Mmu)
